Organism: Caenorhabditis elegans
Source: WormBase anatomy annotations

Genes expressed here (5):
- pig-1 (Maternal embryonic leucine zipper kinase): uncertain, WBPaper00027680
- ref-2 (Zinc finger transcription factor ref-2): WBPaper00005355
- cki-1 (Cyclin-dependent kinase inhibitor 1): WBPaper00003201
- nlp-26 (Neuropeptide-Like Protein): WBPaper00059670
- ceh-6 (Homeobox protein ceh-6): WBPaper00004617

Structure: P1.a
descendent cell of P1, anterior
Identifier: WBbt:0006877
Parent terms: is a post-embryonic cell
